# SCF-dependent proteasomal ubiquitin-dependent protein catabolic process

Organism: Homo sapiens
Source: Gene Ontology annotations
Aspect: biological process
Evidence codes: IBA biological aspect of ancestor; IDA direct assay; IEA electronic annotation; IGI genetic interaction; IMP mutant phenotype; ISS sequence or structural similarity; NAS non-traceable author statement

The chemical reactions and pathways resulting in the breakdown of a protein or peptide by hydrolysis of its peptide bonds, initiated by the covalent attachment of ubiquitin, with ubiquitin-protein ligation catalyzed by an SCF (Skp1/Cul1/F-box protein) complex, and mediated by the proteasome.

Genes annotated directly (74):
- FBXW5 (F-box and WD repeat domain containing 5): involved in, IDA PMID:21725316; NAS PMID:34445249; IEA
- FBXO24 (F-box protein 24): involved in, IDA PMID:25582197; NAS PMID:34445249; IDA PMID:39384743
- KDM2B (lysine demethylase 2B): involved in, NAS PMID:33234069
- FBXO42 (F-box protein 42): involved in, NAS PMID:34445249; IDA PMID:36129980
- FBXL4 (F-box and leucine rich repeat protein 4): involved in, NAS PMID:33234069; IBA
- LMO7 (LIM domain 7): involved in, NAS PMID:34445249
- FBXO38 (F-box protein 38): involved in, IDA PMID:30487606; NAS PMID:34445249; IEA; IBA
- RBX1 (ring-box 1): involved in, IDA PMID:10230407; NAS PMID:11961546; IDA PMID:15103331; NAS PMID:15520277; 17 more
- FBXO43 (F-box protein 43): involved in, NAS PMID:34445249
- FBXO28 (F-box protein 28): involved in, NAS PMID:34445249
- FBXL18 (F-box and leucine rich repeat protein 18): involved in, NAS PMID:33234069; IEA
- FBXL17 (F-box and leucine rich repeat protein 17): involved in, IDA PMID:24035498; IDA PMID:27234298; NAS PMID:33234069; IBA
- FBXO25 (F-box protein 25): involved in, NAS PMID:34445249
- FBXO32 (F-box protein 32): involved in, NAS PMID:34445249
- FBXL2 (F-box and leucine rich repeat protein 2): involved in, IDA PMID:23604317; IDA PMID:26037928; NAS PMID:33234069; IBA; 1 more
- FBXW10 (F-box and WD repeat domain containing 10): involved in, NAS PMID:20498703
- FBXL20 (F-box and leucine rich repeat protein 20): involved in, NAS PMID:33234069; IBA
- FBXO34 (F-box protein 34): involved in, NAS PMID:34445249
- SKP2 (S-phase kinase associated protein 2): involved in, NAS PMID:11961546; IBA
- FBXO46 (F-box protein 46): involved in, IDA PMID:30171069; NAS PMID:34445249
- CUL7 (cullin 7): involved in, NAS PMID:35982156
- FBXO16 (F-box protein 16): involved in, NAS PMID:34445249
- FBXL3 (F-box and leucine rich repeat protein 3): involved in, IDA PMID:17463251; NAS PMID:33234069; IBA; IEA
- FBXO36 (F-box protein 36): involved in, NAS PMID:34445249
- FBXW8 (F-box and WD repeat domain containing 8): involved in, NAS PMID:35982156
- FBXL16 (F-box and leucine rich repeat protein 16): involved in, NAS PMID:33234069; IBA
- FBXO31 (F-box protein 31): involved in, IDA PMID:19412162; IDA PMID:24936062; IDA PMID:26124108; IDA PMID:30171069; 3 more
- FBXL8 (F-box and leucine rich repeat protein 8): involved in, NAS PMID:33234069; IBA
- FBXO6 (F-box protein 6): involved in, IDA PMID:19716789; NAS PMID:34445249; IBA; IEA
- FBXO47 (F-box protein 47): involved in, NAS PMID:34445249
- BTRC (beta-transducin repeat containing E3 ubiquitin protein ligase): involved in, IDA PMID:22017875; IDA PMID:22017876; IDA PMID:22017877; NAS PMID:34445249; 4 more
- FBXO2 (F-box protein 2): involved in, NAS PMID:34445249; ISS; IBA; IEA
- FBXO41 (F-box protein 41): involved in, NAS PMID:34445249
- FBXL19 (F-box and leucine rich repeat protein 19): involved in, NAS PMID:33234069
- FBXL12 (F-box and leucine rich repeat protein 12): involved in, NAS PMID:33234069; IBA
- SKP1 (S-phase kinase associated protein 1): involved in, NAS PMID:11961546; IDA PMID:15103331; NAS PMID:15520277; IDA PMID:19762597; 10 more
- FBXO8 (F-box protein 8): involved in, NAS PMID:34445249
- FBXO33 (F-box protein 33): involved in, NAS PMID:34445249
- FBXL14 (F-box and leucine rich repeat protein 14): involved in, NAS PMID:33234069; IBA
- FBXW4 (F-box and WD repeat domain containing 4): involved in, NAS PMID:34445249; IBA
- FBXW11 (F-box and WD repeat domain containing 11): involved in, IDA PMID:20347421; NAS PMID:20498703; IDA PMID:22017875; IDA PMID:22017876; 3 more
- FBXL15 (F-box and leucine rich repeat protein 15): involved in, IDA PMID:21572392; NAS PMID:21572392; IBA
- FBXO39 (F-box protein 39): involved in, NAS PMID:34445249; ISS; IBA
- FBXL22 (F-box and leucine rich repeat protein 22): involved in, NAS PMID:33234069
- FBXO27 (F-box protein 27): involved in, NAS PMID:34445249; IBA
- FBXO5 (F-box protein 5): involved in, NAS PMID:34445249
- FBXW7 (F-box and WD repeat domain containing 7): involved in, IDA PMID:15103331; IDA PMID:17434132; IMP (has input MYC) PMID:28007894; NAS PMID:34445249; 3 more
- KIF14 (kinesin family member 14): involved in, IMP PMID:24854087
- FBXO7 (F-box protein 7): involved in, IDA (part of negative regulation of canonical NF-kappaB signal transduction) PMID:33010352; NAS PMID:34445249
- FBXO40 (F-box protein 40): involved in, NAS PMID:34445249
- FBXW2 (F-box and WD repeat domain containing 2): involved in, NAS PMID:34445249
- FBXL5 (F-box and leucine rich repeat protein 5): involved in, IDA PMID:17532294; IDA PMID:19762596; IDA PMID:19762597; IBA
- FBXO10 (F-box protein 10): involved in, NAS PMID:34445249
- FBXL13 (F-box and leucine rich repeat protein 13): involved in, NAS PMID:33234069; IBA
- FBXO9 (F-box protein 9): involved in, IDA PMID:23263282; NAS PMID:34445249; IBA
- FBXO30 (F-box protein 30): involved in, NAS PMID:34445249
- FBXO21 (F-box protein 21): involved in, NAS PMID:34445249
- FBXO3 (F-box protein 3): involved in, IDA PMID:24403578; IDA PMID:26037928; NAS PMID:34445249; IEA
- CUL1 (cullin 1): involved in, NAS PMID:11961546; IDA PMID:15103331; NAS PMID:15520277; IDA PMID:19762597; 13 more
- FBXL7 (F-box and leucine rich repeat protein 7): involved in, IDA PMID:25778398; IMP PMID:28218735; NAS PMID:33234069; ISS; 2 more
- FBXO11 (F-box protein 11): involved in, NAS PMID:34445249
- FBXO15 (F-box protein 15): involved in, NAS PMID:34445249
- FBXL6 (F-box and leucine rich repeat protein 6): involved in, NAS PMID:33234069; IBA
- FBXO4 (F-box protein 4): involved in, IDA PMID:20159592; IDA PMID:29142209; NAS PMID:34445249; IEA; 1 more
- FBXW9 (F-box and WD repeat domain containing 9): involved in, NAS PMID:15520277
- FBXW12 (F-box and WD repeat domain containing 12): involved in, NAS PMID:26171402
- FBH1 (F-box DNA helicase 1): involved in, NAS PMID:34445249
- FBXO17 (F-box protein 17): involved in, NAS PMID:34445249; IBA
- FBXL21P (F-box and leucine rich repeat protein 21, pseudogene): involved in, NAS PMID:33234069; IBA
- CCNF (cyclin F): involved in, IDA PMID:20596027; NAS PMID:20596027; IDA PMID:25557911
- TSPAN17 (tetraspanin 17): involved in, NAS PMID:34445249
- FBXO44 (F-box protein 44): involved in, NAS PMID:34445249; IBA
- KDM2A (lysine demethylase 2A): involved in, NAS PMID:33234069
- FBXO22 (F-box protein 22): involved in, IDA PMID:21768309; NAS PMID:34445249; IBA

Genes annotated directly: involved in, IBA (6):
- CUL2 (cullin 2)
- AMN1 (antagonist of mitotic exit network 1 homolog)
- DMAC2 (distal membrane arm assembly component 2)
- FBXO48 (F-box protein 48)
- NCCRP1 (NCCRP1, F-box associated domain containing)
- CUL5 (cullin 5)

Complexes and other annotated entities (69):
- SCF E3 ubiquitin ligase complex, FBXO31 variant: involved in, NAS PMID:34445249
- SCF E3 ubiquitin ligase complex, FBXO8 variant: involved in, NAS PMID:34445249
- SCF E3 ubiquitin ligase complex, BTRC variant: involved in, NAS PMID:34445249
- SCF E3 ubiquitin ligase complex, FBXO46 variant: involved in, NAS PMID:34445249
- SCF E3 ubiquitin ligase complex, FBXL8 variant: involved in, NAS PMID:33234069
- SCF E3 ubiquitin ligase complex, FBXO27 variant: involved in, NAS PMID:34445249
- SCF E3 ubiquitin ligase complex, FBXL12 variant: involved in, NAS PMID:33234069
- SCF E3 ubiquitin ligase complex, SKP2 variant: involved in, NAS PMID:11961546
- SCF E3 ubiquitin ligase complex, FBXL4 variant: involved in, NAS PMID:33234069
- SCF E3 ubiquitin ligase complex, FBXO38 variant: involved in, NAS PMID:34445249
- SCF E3 ubiquitin ligase complex, FBXO24 variant: involved in, NAS PMID:34445249
- SCF E3 ubiquitin ligase complex, FBXL22 variant: involved in, NAS PMID:33234069
- SCF E3 ubiquitin ligase complex, FBXO34 variant: involved in, NAS PMID:34445249
- SCF E3 ubiquitin ligase complex, FBH1 variant: involved in, NAS PMID:34445249
- SCF E3 ubiquitin ligase complex, FBXO25 variant: involved in, NAS PMID:34445249
- SCF E3 ubiquitin ligase complex, FBXO9 variant: involved in, NAS PMID:34445249
- SCF E3 ubiquitin ligase complex, FBXO22 variant: involved in, NAS PMID:34445249
- SCF E3 ubiquitin ligase complex, FBXO41 variant: involved in, NAS PMID:34445249
- SCF E3 ubiquitin ligase complex, FBXO42 variant: involved in, NAS PMID:34445249
- SCF E3 ubiquitin ligase complex, FBXO47 variant: involved in, NAS PMID:34445249
- SCF E3 ubiquitin ligase complex, FBXW2 variant: involved in, NAS PMID:34445249
- SCF E3 ubiquitin ligase complex, FBXO2 variant: involved in, NAS PMID:34445249
- SCF E3 ubiquitin ligase complex, FBXO44 variant: involved in, NAS PMID:34445249
- SCF E3 ubiquitin ligase complex, FBXW7 variant: involved in, NAS PMID:34445249
- SCF E3 ubiquitin ligase complex, FBXL18 variant: involved in, NAS PMID:33234069
- SCF E3 ubiquitin ligase complex, FBXW5 variant: involved in, NAS PMID:34445249
- SCF E3 ubiquitin ligase complex, FBXW4 variant: involved in, NAS PMID:34445249
- SCF E3 ubiquitin ligase complex, FBXL17 variant: involved in, NAS PMID:33234069
- SCF E3 ubiquitin ligase complex, FBXL19 variant: involved in, NAS PMID:33234069
- SCF E3 ubiquitin ligase complex, FBXO3 variant: involved in, NAS PMID:34445249
- SCF E3 ubiquitin ligase complex, FBXO5 variant: involved in, NAS PMID:34445249
- SCF E3 ubiquitin ligase complex, FBXO28 variant: involved in, NAS PMID:34445249
- SCF E3 ubiquitin ligase complex, FBXL13 variant: involved in, NAS PMID:33234069
- SCF E3 ubiquitin ligase complex, FBXO39 variant: involved in, NAS PMID:34445249
- SCF E3 ubiquitin ligase complex, FBXO33 variant: involved in, NAS PMID:34445249
- SCF E3 ubiquitin ligase complex, FBXL20 variant: involved in, NAS PMID:33234069
- SCF E3 ubiquitin ligase complex, FBXO15 variant: involved in, NAS PMID:34445249
- SCF E3 ubiquitin ligase complex, FBXO10 variant: involved in, NAS PMID:34445249
- SCF E3 ubiquitin ligase complex, FBXL3 variant: involved in, NAS PMID:33234069
- SCF E3 ubiquitin ligase complex, FBXO36 variant: involved in, NAS PMID:34445249
- SCF E3 ubiquitin ligase complex, FBXL16 variant: involved in, NAS PMID:33234069
- SCF E3 ubiquitin ligase complex, FBXO7 variant: involved in, NAS PMID:34445249
- SCF E3 ubiquitin ligase complex, FBXL2 variant: involved in, NAS PMID:33234069
- SCF E3 ubiquitin ligase complex, FBXW9 variant: involved in, NAS PMID:15520277
- SCF E3 ubiquitin ligase complex, LMO7 variant: involved in, NAS PMID:34445249
- SCF E3 ubiquitin ligase complex, FBXW10 variant: involved in, NAS PMID:20498703
- SCF E3 ubiquitin ligase complex, FBXO30 variant: involved in, NAS PMID:34445249
- SCF E3 ubiquitin ligase complex, FBXO21 variant: involved in, NAS PMID:34445249
- SCF E3 ubiquitin ligase complex, FBXO40 variant: involved in, NAS PMID:34445249
- SCF E3 ubiquitin ligase complex, FBXO6 variant: involved in, NAS PMID:34445249
- SCF E3 ubiquitin ligase complex, KDM2B variant: involved in, NAS PMID:33234069
- SCF E3 ubiquitin ligase complex, FBXO11 variant: involved in, NAS PMID:34445249
- SCF E3 ubiquitin ligase complex, TSPAN17 variant: involved in, NAS PMID:34445249
- SCF E3 ubiquitin ligase complex, FBXL7 variant: involved in, NAS PMID:33234069
- SCF E3 ubiquitin ligase complex, FBXO4 variant: involved in, NAS PMID:34445249
- SCF E3 ubiquitin ligase complex, FBXL14 variant: involved in, NAS PMID:33234069
- SCF E3 ubiquitin ligase complex, FBXW8-CUL7 variant: involved in, NAS PMID:35982156
- SCF E3 ubiquitin ligase complex, FBXO16 variant: involved in, NAS PMID:34445249
- SCF E3 ubiquitin ligase complex, KDM2A variant: involved in, NAS PMID:33234069
- SCF E3 ubiquitin ligase complex, FBXW12 variant: involved in, NAS PMID:26171402
- SCF E3 ubiquitin ligase complex, FBXW11 variant: involved in, NAS PMID:20498703
- SCF E3 ubiquitin ligase complex, FBXL15 variant: involved in, NAS PMID:21572392
- SCF E3 ubiquitin ligase complex, FBXO17 variant: involved in, NAS PMID:34445249
- SCF E3 ubiquitin ligase complex, FBXL5 variant: involved in, IDA PMID:19762597
- SCF E3 ubiquitin ligase complex, FBXO43 variant: involved in, NAS PMID:34445249
- SCF E3 ubiquitin ligase complex, CCNF variant: involved in, NAS PMID:20596027
- SCF E3 ubiquitin ligase complex, FBXL21 variant: involved in, NAS PMID:33234069
- SCF E3 ubiquitin ligase complex, FBXO32 variant: involved in, NAS PMID:34445249
- SCF E3 ubiquitin ligase complex, FBXL6 variant: involved in, NAS PMID:33234069

Identifier: GO:0031146
Synonyms: SCF-dependent proteasomal ubiquitin-dependent protein breakdown; SCF-dependent proteasomal ubiquitin-dependent protein catabolism; SCF-dependent proteasomal ubiquitin-dependent protein degradation
Parent terms: is a proteasome-mediated ubiquitin-dependent protein catabolic process
